GO term: unfolded protein holdase activity
Species: Saccharomyces cerevisiae S288C
Database: Gene Ontology annotations
Description: A protein carrier activity that binds to a protein in an unfolded state and escorts it to an acceptor molecule or to a specific location. The unfolded protein carrier prevents aggregation of the target protein while its being delivers to its final destination.
Identifier: GO:0140309
Synonyms: holdase; holdase-carrier chaperone; unfolded protein carrier activity
Parent terms: is a protein carrier activity
Aspect: molecular function
Evidence codes: IDA direct assay; IGI genetic interaction; IMP mutant phenotype

Genes annotated directly (8):
- RRB1 (ribosome biosynthesis protein RRB1): enables, IDA PMID:26112308
- SQT1 (Sqt1p): enables, IDA PMID:26112308
- SYO1 (Syo1p): enables, IDA PMID:26112308
- TIM10 (protein transporter TIM10): enables, IDA PMID:30445040; IMP PMID:9430585; IDA PMID:9495346
- TIM13 (protein translocase subunit TIM13): enables, IDA PMID:10051608; IDA PMID:10469659; IMP PMID:10469659
- TIM8 (protein transporter TIM8): enables, IDA PMID:10051608; IDA PMID:10469659; IMP PMID:10469659
- TIM9 (protein transporter TIM9): enables, IDA PMID:30445040; IDA PMID:9822593; IGI with TIM10 PMID:9822593
- YAR1 (Yar1p): enables, IDA PMID:26112308
